microRNA set: nitric-oxide synthase activity (GO:0004517)
Species: Gallus gallus
Database: miEAA, GO Annotations indirect mature

microRNAs (1):
- gga-miR-2131-5p
